Organism: Mus musculus (genes given as human orthologs)
Source: Harmonizome dataset MPO Gene-Phenotype Associations
Set type: phenotype
Association: gene-phenotype associations from phenotyping studies of knockout mice
Measurement: association by various assays depending on phenotype

Genes (70):
- ABCA12 (ATP binding cassette subfamily A member 12)
- ABCA3 (ATP binding cassette subfamily A member 3)
- ACE2 (angiotensin converting enzyme 2)
- ADAM17 (ADAM metallopeptidase domain 17)
- ADIPOQ (adiponectin, C1Q and collagen domain containing)
- ADORA2A (adenosine A2a receptor)
- BMPR2 (bone morphogenetic protein receptor type 2)
- CAV1 (caveolin 1)
- CAVIN1 (caveolae associated protein 1)
- CAVIN2 (caveolae associated protein 2)
- CREB1 (cAMP responsive element binding protein 1)
- DHCR7 (7-dehydrocholesterol reductase)
- DNM1L (dynamin 1L)
- DYNC2H1 (dynein cytoplasmic 2 heavy chain 1)
- EPAS1 (endothelial PAS domain protein 1)
- EPHA3 (EPH receptor A3)
- ERRFI1 (ERBB receptor feedback inhibitor 1)
- FBN1 (fibrillin 1)
- FENDRR (FOXF1 adjacent non-coding developmental regulatory RNA)
- FGF18 (fibroblast growth factor 18)
- FOXF1 (forkhead box F1)
- FOXM1 (forkhead box M1)
- FRAS1 (Fraser extracellular matrix complex subunit 1)
- FUZ (fuzzy planar cell polarity protein)
- GATA4 (GATA binding protein 4)
- GBE1 (1,4-alpha-glucan branching enzyme 1)
- GIT1 (GIT ArfGAP 1)
- GUCY1A1 (guanylate cyclase 1 soluble subunit alpha 1)
- GYS1 (glycogen synthase 1)
- HEY2 (hes related family bHLH transcription factor with YRPW motif 2)
- KIFAP3 (kinesin associated protein 3)
- LFNG (LFNG O-fucosylpeptide 3-beta-N-acetylglucosaminyltransferase)
- LPL (lipoprotein lipase)
- MAPK8IP3 (mitogen-activated protein kinase 8 interacting protein 3)
- MGP (matrix Gla protein)
- MORF4L1 (mortality factor 4 like 1)
- NKX2-1 (NK2 homeobox 1)
- NOL3 (nucleolar protein 3)
- NOS3 (nitric oxide synthase 3)
- NPAS3 (neuronal PAS domain protein 3)
- NPC1 (NPC intracellular cholesterol transporter 1)
- NPC2 (NPC intracellular cholesterol transporter 2)
- PDLIM7 (PDZ and LIM domain 7)
- PECAM1 (platelet and endothelial cell adhesion molecule 1)
- PIKFYVE (phosphoinositide kinase, FYVE-type zinc finger containing)
- PLVAP (plasmalemma vesicle associated protein)
- PNPLA2 (patatin like domain 2, triacylglycerol lipase)
- PRRX1 (paired related homeobox 1)
- PTGER4 (prostaglandin E receptor 4)
- RARB (retinoic acid receptor beta)
- RSPO2 (R-spondin 2)
- RUNX2 (RUNX family transcription factor 2)
- SFTPC (surfactant protein C)
- SHH (sonic hedgehog signaling molecule)
- SLC2A10 (solute carrier family 2 member 10)
- SLIT3 (slit guidance ligand 3)
- SMAD9 (SMAD family member 9)
- TCF21 (transcription factor 21)
- TFAP2B (transcription factor AP-2 beta)
- TGFB3 (transforming growth factor beta 3)
- THBS1 (thrombospondin 1)
- TMEM38B (transmembrane protein 38B)
- TNNI3 (troponin I3, cardiac type)
- TOMM5 (translocase of outer mitochondrial membrane 5)
- TRIP11 (thyroid hormone receptor interactor 11)
- VEGFA (vascular endothelial growth factor A)
- VIP (vasoactive intestinal peptide)
- WNT2 (Wnt family member 2)
- WNT7B (Wnt family member 7B)
- WWTR1 (WW domain containing transcription regulator 1)

Set: abnormal lung vasculature morphology
any structural anomaly of the blood vessels of the lung (Mammalian Phenotype Ontology, MP_0004007)
Link: http://www.informatics.jax.org/searches/Phat.cgi?id=MP:0004007
